Organism: Homo sapiens
Source: miEAA, miRPathDB GO Molecular function mature

microRNAs (1):
hsa-miR-181c-3p

microRNA set: GTP-dependent protein binding
